Organism: Xenopus laevis
Source: Gene Ontology annotations
Aspect: biological process
Evidence codes: ISS sequence or structural similarity

Genes annotated directly (2):
- fmr1.L (fragile X messenger ribonucleoprotein 1 L homeolog): acts upstream of or within, ISS
- fmr1.S (fragile X messenger ribonucleoprotein 1 S homeolog): acts upstream of or within, ISS

GO term: regulation of neuronal action potential
Any process that modulates the frequency, rate or extent of action potential creation, propagation or termination in a neuron. This typically occurs via modulation of the activity or expression of voltage-gated ion channels.
Identifier: GO:0098908
Parent terms: is a regulation of transmission of nerve impulse; is a regulation of action potential
Regulates: regulates neuronal action potential
